# box H/ACA snoRNP complex binding

Organism: Mus musculus
Source: Gene Ontology annotations
Aspect: molecular function
Evidence codes: ISO sequence orthology

Binding to a box H/ACA snoRNP complex.

Genes annotated directly (1):
- Nolc1 (nucleolar and coiled-body phosphoprotein 1): enables, ISO

Identifier: GO:0062065
Parent terms: is a snoRNP binding
